EMC7 (Homo sapiens): relations recorded in curated interaction databases

EMC7 interacts with ADCY2 (BioGRID) [PMID 33961781]; APOA2 (BioGRID) [PMID 33961781]; ATP13A2 (IntAct/BioGRID) [PMID 22645275]; ATP1B3 (BioGRID) [PMID 26186194]; ATP2A1 (BioGRID) [PMID 34079125]; ATXN1 (IntAct/BioGRID) [PMID 25959826]; BCAP31 (BioGRID) [PMID 34079125]; C3orf18 (BioGRID) [PMID 33961781]; CA14 (BioGRID) [PMID 33961781]; CANX (IntAct/BioGRID) [PMID 29568061, 35271311]; CCDC47 (BioGRID) [PMID 35271311]; CCDC6 (BioGRID) [PMID 35384245]; CD151 (BioGRID) [PMID 33961781]; CD164L2 (BioGRID) [PMID 26186194]; CD1B (BioGRID) [PMID 33961781]; CD200 (BioGRID) [PMID 33961781]; CDC42 (BioGRID) [PMID 31871319]; CFTR (IntAct) [PMID 36012204]; CLPTM1L (IntAct/BioGRID) [PMID 22119785]; CYSRT1 (IntAct/BioGRID) [PMID 32296183]; DEFB106A (BioGRID) [PMID 33961781]; DEFB106B (BioGRID) [PMID 33961781]; DERL1 (BioGRID) [PMID 34079125]; DNAJB11 (BioGRID) [PMID 33957083]; DNAJC1 (BioGRID) [PMID 33957083].
EMC7 interacts with DNAJC16 (BioGRID) [PMID 33957083]; DNAJC22 (BioGRID) [PMID 33957083]; DNAJC25 (BioGRID) [PMID 33957083]; DNAJC3 (BioGRID) [PMID 33957083]; DNAJC30 (BioGRID) [PMID 33957083]; EMC1 (IntAct/BioGRID) [PMID 22119785, 27342126, 28514442, 32439656, 33961781, 35271311]; EMC10 (IntAct/BioGRID) [PMID 22119785, 28514442, 32439656, 33961781, 35271311]; EMC2 (IntAct/BioGRID) [PMID 22119785, 26186194, 26496610, 27342126, 28514442, 32439656 and 2 more]; EMC3 (IntAct/BioGRID) [PMID 22119785, 28514442, 32439656, 33961781, 35271311]; EMC4 (IntAct/BioGRID) [PMID 22119785, 28514442, 32439656, 33961781, 35271311]; EMC6 (IntAct/BioGRID) [PMID 22119785, 32439656, 33961781]; EMC8 (IntAct/BioGRID) [PMID 22119785, 28514442, 32439656, 33961781, 35271311]; EMC9 (IntAct/BioGRID) [PMID 22119785, 28514442, 32439656, 33961781, 35271311]; ENPP6 (BioGRID) [PMID 26186194]; ENTPD2 (BioGRID) [PMID 33961781]; FBXO2 (BioGRID) [PMID 33961781]; FBXO6 (BioGRID) [PMID 22268729, 26186194, 33961781]; GLP1R (BioGRID) [PMID 28597972]; GNA12 (BioGRID) [PMID 35271311]; GPR182 (BioGRID) [PMID 33961781]; GPR6 (IntAct/BioGRID) [PMID 28514442]; H2BC9 (IntAct/BioGRID) [PMID 30021884]; HNF4A (BIND) [PMID 14988562]; HNRNPH1 (BioGRID) [PMID 26760575]; HRAS (IntAct) [PMID 30194290].
EMC7 interacts with HSPA5 (BioGRID) [PMID 33957083]; HSPA8 (BioGRID) [PMID 32687490]; IFNA21 (IntAct/BioGRID) [PMID 28514442]; KLHL22 (IntAct/BioGRID) [PMID 28514442, 33961781]; KLK6 (IntAct/BioGRID) [PMID 28514442]; KRAS (IntAct/BioGRID) [PMID 30194290]; KRTAP1-1 (IntAct/BioGRID) [PMID 32296183]; KRTAP5-2 (IntAct/BioGRID) [PMID 32296183]; KRTAP5-9 (IntAct/BioGRID) [PMID 32296183]; LAMP1 (IntAct/BioGRID) [PMID 29568061]; LMBR1L (BioGRID) [PMID 31073040]; LPAR2 (BioGRID) [PMID 33961781]; LRRC59 (BioGRID) [PMID 34079125]; MARCHF6 (BioGRID) [PMID 32614325]; MEOX2 (BioGRID) [PMID 32296183]; MMGT1 (IntAct/BioGRID) [PMID 22119785, 26496610, 27342126, 28514442, 32439656, 33961781 and 1 more]; MTNR1A (IntAct/BioGRID) [PMID 26514267]; NBPF19 (BioGRID) [PMID 32296183]; NCLN (BioGRID) [PMID 35271311]; NOTCH2NLA (BioGRID) [PMID 32296183]; NOTCH2NLC (IntAct) [PMID 32296183]; NPC1 (BioGRID) [PMID 33144569]; NRAS (IntAct) [PMID 30194290]; OR2S2 (BioGRID) [PMID 26186194]; OR4N2 (BioGRID) [PMID 33961781].
EMC7 interacts with OTULINL (BioGRID) [PMID 31056421]; P2RX4 (IntAct/BioGRID) [PMID 26186194, 28514442, 33961781]; PCM1 (BioGRID) [PMID 35384245]; PDIA4 (IntAct/BioGRID) [PMID 28514442, 33961781]; PGAM5 (BioGRID) [PMID 31536960]; PIP4P1 (BioGRID) [PMID 33961781]; PLAC9 (BioGRID) [PMID 33961781]; PLEKHA4 (BioGRID) [PMID 31091453]; PLGRKT (IntAct) [PMID 29568061]; PTPN1 (BioGRID) [PMID 32877691]; PTRH2 (BioGRID) [PMID 29568061]; PXMP2 (BioGRID) [PMID 34079125]; RAB7A (BioGRID) [PMID 34432599]; RAC2 (BioGRID) [PMID 31871319]; RAC3 (BioGRID) [PMID 31871319]; RAF1 (BioGRID) [PMID 36244648]; RET (IntAct/BioGRID) [PMID 35384245]; RHBDD1 (BioGRID) [PMID 31177093]; RHOA (BioGRID) [PMID 31871319]; RHOC (BioGRID) [PMID 31871319]; RHOD (BioGRID) [PMID 31871319]; RHOG (BioGRID) [PMID 31871319]; RMDN3 (BioGRID) [PMID 32877691]; RND2 (BioGRID) [PMID 31871319]; RPN1 (BioGRID) [PMID 34079125].
EMC7 interacts with RPN2 (BioGRID) [PMID 34079125]; RTN3 (BioGRID) [PMID 33961781]; SAA1 (BioGRID) [PMID 33961781]; SCGB1C1 (BioGRID) [PMID 33961781]; SCN4A (BioGRID) [PMID 33961781]; SDF2L1 (BioGRID) [PMID 26186194]; SEC61B (BioGRID) [PMID 34079125]; SEC62 (BioGRID) [PMID 34079125]; SEC63 (BioGRID) [PMID 33957083]; SEL1L3 (BioGRID) [PMID 33961781]; SLC18A1 (IntAct/BioGRID) [PMID 26186194, 28514442, 33961781]; SLC25A46 (BioGRID) [PMID 32877691]; SLC28A2 (BioGRID) [PMID 33961781]; SLC4A8 (IntAct/BioGRID) [PMID 28514442, 33961781]; SLC8A3 (BioGRID) [PMID 26186194]; SPPL2B (BioGRID) [PMID 33961781]; ST7 (BioGRID) [PMID 29395067]; SUB1 (BioGRID) [PMID 35271311]; SYNGR1 (BioGRID) [PMID 33961781]; TAF1 (BIND) [PMID 12808131]; TCTN2 (IntAct/BioGRID) [PMID 26638075]; TCTN3 (IntAct/BioGRID) [PMID 26638075]; TFRC (BioGRID) [PMID 34709727]; TGOLN2 (BioGRID) [PMID 35696571]; TM4SF20 (BioGRID) [PMID 33961781].
EMC7 interacts with TMED10 (BioGRID) [PMID 26186194, 33961781]; TMED2 (BioGRID) [PMID 33961781]; TMED5 (BioGRID) [PMID 33961781]; TMED7 (BioGRID) [PMID 33961781]; TMED9 (BioGRID) [PMID 33961781]; TMEM106B (BioGRID) [PMID 33545068]; TMEM140 (BioGRID) [PMID 33961781]; TMEM17 (IntAct/BioGRID) [PMID 26638075]; TMEM216 (IntAct/BioGRID) [PMID 26638075]; TMEM79 (BioGRID) [PMID 33961781]; TMEM95 (BioGRID) [PMID 33961781]; TMT1A (BioGRID) [PMID 34079125]; TRDN (IntAct/BioGRID) [PMID 28514442, 33961781]; TRIM67 (BioGRID) [PMID 36215168]; TSPAN3 (BioGRID) [PMID 33961781]; UBQLN2 (IntAct/BioGRID) [PMID 22119785]; VIPR2 (BioGRID) [PMID 33961781]; WLS (IntAct) [PMID 28734904, 31286866]; ZACN (BioGRID) [PMID 33961781]; ZRANB1 (BioGRID) [PMID 35944360].
EMC7 is in a complex with EMC1 (IntAct) [PMID 14681455, 29242231, 32439656, 32459176]; EMC10 (IntAct) [PMID 14681455, 29242231, 32439656, 32459176]; EMC2 (IntAct) [PMID 14681455, 29242231, 32439656, 32459176]; EMC3 (IntAct) [PMID 14681455, 29242231, 32439656, 32459176]; EMC4 (IntAct) [PMID 14681455, 29242231, 32439656, 32459176]; EMC6 (IntAct) [PMID 14681455, 29242231, 32439656, 32459176]; EMC8 (IntAct) [PMID 14681455, 29242231, 32439656, 32459176]; EMC9 (IntAct) [PMID 14681455, 29242231, 32439656, 32459176]; MMGT1 (IntAct) [PMID 14681455, 29242231, 32439656, 32459176].